TG(20:3(5Z,8Z,11Z)/18:2(9Z,12Z)/20:5(5Z,8Z,11Z,14Z,17Z))
Homo sapiens, Harmonizome dataset HMDB Metabolites of Enzymes

Link: http://www.hmdb.ca/metabolites/HMDB51153
Set type: metabolite
Association: protein-metabolite associations by manual literature curation
Measurement: association by literature curation

Genes (34):
- APOA1 (apolipoprotein A1)
- APOA4 (apolipoprotein A4)
- APOA5 (apolipoprotein A5)
- APOB (apolipoprotein B)
- APOC3 (apolipoprotein C3)
- APOE (apolipoprotein E)
- CD36 (CD36 molecule (CD36 blood group))
- CEL (carboxyl ester lipase)
- CES1 (carboxylesterase 1)
- CETP (cholesteryl ester transfer protein)
- CPT1A (carnitine palmitoyltransferase 1A)
- CPT1B (carnitine palmitoyltransferase 1B)
- CPT2 (carnitine palmitoyltransferase 2)
- DGAT1 (diacylglycerol O-acyltransferase 1)
- DGAT2 (diacylglycerol O-acyltransferase 2)
- LIPA (lipase A, lysosomal acid type)
- LIPC (lipase C, hepatic type)
- LIPE (lipase E, hormone sensitive type)
- LIPF (lipase F, gastric type)
- LIPG (lipase G, endothelial type)
- LPL (lipoprotein lipase)
- MGLL (monoglyceride lipase)
- MOGAT1 (monoacylglycerol O-acyltransferase 1)
- MOGAT2 (monoacylglycerol O-acyltransferase 2)
- MOGAT3 (monoacylglycerol O-acyltransferase 3)
- MTTP (microsomal triglyceride transfer protein)
- P4HB (prolyl 4-hydroxylase subunit beta)
- PLB1 (phospholipase B1)
- PNLIP (pancreatic lipase)
- PNLIPRP1 (pancreatic lipase related protein 1)
- PNLIPRP2 (pancreatic lipase related protein 2 (gene/pseudogene))
- PNPLA3 (patatin like domain 3, 1-acylglycerol-3-phosphate O-acyltransferase)
- PNPLA4 (patatin like domain 4, phospholipase and triacylglycerol lipase)
- SLC27A1 (solute carrier family 27 member 1)
